Organism: Homo sapiens
Source: ChEA3 tissue library, hematopoietic
Content: genes co-expressed with the factor in samples of this tissue

Co-expressed genes (300):
GPM6A, RPS6KA6, GMFB, BTBD9, NEUROD2, RPSAP48, MAFF, LPIN3, NEUROD1, KCNJ2, HEPACAM, AC006509.7, TMEM106B, FGF23, NCALD, MARVELD2, CNNM2, SLITRK2, RP11-38O23.4, FADS3, RP11-777B9.5, NABP1, MYO10, RP11-113I24.1, ZNF414,
ATAD3C, CXCL14, RP11-217O12.1, NPM1P40, NEDD4L, CACNA1D, KLLN, NUPR1, LPAR4, LRRC69, EMP2, SYTL2, GDPGP1, IGHVII-30-43, CD47, PCDHGA10, PKNOX2, CADM1, MSX1, SPATA4, PDGFA, SOX11, RAB12, HLA-V, KCNJ15,
TNFSF13B, SLITRK4, CHST12, MIXL1, ZNF70, APOOL, MSR1, LCMT2, MEIS2, RP11-153I24.5, LRTM1, CACNA1A, SHOX, FILIP1L, SAG, FBXL18, HNRNPA1P54, FGF14, RP11-10O17.1, SINHCAFP3, PCSK7, ATP10B, BTBD7P1, AC156455.2, PTPN14,
DMWD, BNC2, BAP1, TMEM266, YIPF4, LINC02210, SLC35E3, BCDIN3D, ARL10, SENP7, FAM221A, DPPA4, NEDD9, SCART1, CDKL5, RP11-380I20.2, RBFA, IFT22, PLCE1, PPARA, GABBR2, EYA1, GPM6BP1, GPM6BP2, RP4-569D19.5,
RP11-44M6.3, PRRG3, TREH, GPR157, RP1, FAM107A, OR5BP1P, NKAP, TNFRSF9, ATP5F1AP2, C15orf40, RP11-320J16.1, AP1M1, ZNF688, CAMK2B, PDE1C, SNX22, SHLD3, CDC20B, RP11-105L10.1, AC087499.8, RP11-529J17.5, AC005042.1, AC006499.9, AC007322.5,
AC008622.1, AC008641.1, AC011380.1, AC012363.1, AC016734.1, AC018902.1, AC022210.1, AC026449.1, AC055866.1, AC069499.1, AC073130.2, AC091304.1, AC098784.1, AC104581.1, AC105009.1, AC126407.1, AL049872.1, AL138751.1, AL158839.1, AL356135.1, AP001888.1, CR759815.1, CR847794.1, CT476828.15, CT476828.7,
CT476828.8, CTD-2031P19.4, GU182354.5, GU182358.3, HCG19P, IGHD1-1, IGHD1-14, IGHD1-20, IGHD1-26, IGHD1-7, IGHD1OR15-1A, IGHD1OR15-1B, IGHD2-21, IGHD4-11, IGHD4-17, IGHD4-23, IGHD4-4, IGHD4OR15-4A, IGHD4OR15-4B, IGHD5-12, IGHD5-18, IGHD5-24, IGHD5-5, IGHD5OR15-5A, IGHD5OR15-5B,
IGHD6-13, IGHD6-19, IGHD6-25, IGHD6-6, IGHD7-27, IGHV1OR16-2, IGHVIII-22-2, KRT18P53, NMTRS-TGA3-1, RP1-66C13.2, RP11-145M9.2, RP11-157B13.10, RP11-23E10.5, RP11-324E6.8, RP11-395E19.5, RP11-432M8.4, RP11-435I10.6, RP11-467N20.8, RP11-552E4.4, RP6-166C19.17, RP6-166C19.18, RP6-166C19.20, RP6-166C19.23, RPL41P5, TRBD1,
TRDD1, TRDD2, TRDD3, TSPY16P, USP9YP22, USP9YP24, WI2-1043J20.1, FXYD6P3, RP11-627K11.5, GS1-388B5.8, RP11-17E15.1, AC087651.1, TSPY21P, RP11-507A3.1, IGHVII-62-1, RP11-483E23.12, RP11-536P16.11, AC063956.1, AC063956.2, CH17-184J24.5, CTD-2057D4.2, CT47A6, RP13-177J6.1, RP13-177J6.2, TSPY18P,
TSPY19P, TRAPPC2P9, RP1-37N7.7, ELOCP13, CTD-2579N5.4, CYP3A137P, TRMT9B, AC006335.10, RP11-42I10.3, RP11-485B17.12, RP5-1193P9.2, KRTAP9-11P, CH17-223I5.7, AC010154.2, DUX4L12, GU182354.3, KRTAP5-14P, RP11-790L1.3, KSR1P1, RP4-608O15.3, RP11-1236K1.11, AL135842.1, RP11-492L8.1, RP11-568A7.1, PRAMEF28P,
RP11-536C10.3, AP000351.4, CTB-147N14.7, RP1-202I21.3, RP11-564H18.1, RP11-153F5.2, REXO1L4P, RP6-166C19.12, RP6-166C19.13, RP6-166C19.15, RP6-166C19.16, RP6-166C19.19, RP6-166C19.21, RPS27AP14, RP5-1014O16.9, RP11-932O9.3, RP11-160K17.1, SLC25A1P2, RP11-373F14.2, GU182353.5, ELOCP5, RP1-232L24.5, AC009947.2, ZC3H11D, AC137527.2,
PLA2G12AP2, GU182355.5, RP1-138A5.2, RP11-657G5.2, RP11-167H9.1, RP5-901A4.5, ELOCP4, RP11-1437A8.7, RP11-23E10.7, RP11-726G23.8, CTD-2194M22.1, RP11-700E23.3, USP9YP8, RP11-75A5.1, RP11-144A16.4, RP1-209B9.2, AC004386.3, GU182352.6, AGPAT5P1, AC007557.5, RP11-521D12.4, RP11-450H5.4, RP11-475F14.1, RP1-107N3.2, OR9G2P

Transcription factor: ZNF302 (zinc finger protein 302)
